Life stage: 189 min post first-cleavage Ce
Species: Caenorhabditis elegans
Database: WormBase development annotations
Description: The time period encompassing the 189th minute post first cleavage at 20 Centigrade with respect to Sulston's lineage tree.
Identifier: WBls:0000300
Parent terms: is a occurrent; is a C. elegans life stage occurring during gastrulation; part of gastrulating embryo Ce

Genes expressed at this stage: WBPaper00040986 (110):
- alr-1 (Homeobox ARX homolog alr-1)
- aptf-4 (Transcription factor aptf-4)
- attf-2 (AT hook Transcription Factor family)
- attf-4 (AT hook-containing protein attf-4)
- B0310.2 (C2H2-type domain-containing protein;Putative zinc finger protein B0310.2)
- C25D7.10 (TPT domain-containing protein)
- C50F7.5 (Basic proline-rich protein)
- cdc-5L (Cell division cycle 5-like protein)
- ceh-16 (Homeobox protein engrailed-like ceh-16)
- ceh-21 (Homeobox protein ceh-21)
- ceh-27 (Homeobox domain-containing protein)
- ceh-36 (Homeobox protein ceh-36)
- ceh-41 (Homeobox domain-containing protein)
- ceh-43 (Homeobox domain-containing protein;Homeobox protein ceh-43)
- ceh-6 (Homeobox protein ceh-6)
- cep-1 (Transcription factor cep-1)
- cnd-1 (Neurogenic differentiation factor 1)
- cwn-1 (Protein Wnt-1)
- dhhc-10 (Palmitoyltransferase)
- die-1 (C2H2-type domain-containing protein)
- dpl-1 (Transcription factor dpl-1)
- dpy-31 (Zinc metalloproteinase dpy-31)
- dsl-1 (Delta-like protein dsl-1)
- eef-1A.1 (Elongation factor 1-alpha)
- egl-27 (Egg-laying defective protein 27;GATA-type domain-containing protein)
- egl-5 (Homeobox protein egl-5)
- elt-1 (GATA-type domain-containing protein;Transcription factor elt-1)
- elt-2 (Transcription factor elt-2)
- elt-6 (Transcription factor elt-6)
- end-1 (GATA-type domain-containing protein)
- eor-1 (C2H2-type domain-containing protein;Zinc finger protein)
- F16B12.6 (DUF7747 domain-containing protein)
- F21D5.9 (C2H2-type domain-containing protein)
- fkh-4 (Forkhead box protein fkh-4)
- gadr-1 (pseudo)
- glp-1 (glp-1/Notch intracellular domain)
- his-72 (Histone H3.3 type 2)
- hlh-1 (Myoblast determination protein 1 homolog)
- hlh-16 (BHLH domain-containing protein)
- hlh-26 (Helix-loop-helix protein 26)
- hlh-3 (Helix-loop-helix protein 3)
- hmg-1.2 (High mobility group protein 1.2)
- hmg-11 (HMG)
- hnd-1 (Hand transcription factor 1)
- hsp-3 (Heat shock 70 kDa protein C)
- irx-1 (Putative iroquois-class homeodomain protein irx-1)
- isw-1 (Chromatin-remodeling complex ATPase chain isw-1)
- lin-1 (ETS domain-containing protein)
- lin-11 (Protein lin-11)
- lin-13 (Zinc finger protein lin-13)
- lin-26 (Transcription factor lin-26)
- lin-32 (Protein lin-32)
- lin-39 (Homeobox protein lin-39)
- lir-2 (C2H2-type domain-containing protein)
- lsy-27 (Zinc finger protein lsy-27)
- mab-5 (Homeobox protein mab-5)
- madf-10 (MADF domain-containing protein)
- mel-28 (Protein mel-28)
- mep-1 (MOG interacting and ectopic P-granules protein 1)
- mir-57 (ncRNA)
- mml-1 (BHLH domain-containing protein;Protein WBSCR14 homolog)
- moe-3 (CCCH-type zinc finger protein moe-3)
- myrf-2 (Myelin regulatory factor homolog 2, N-terminal)
- nfyb-1 (Nuclear transcription factor Y subunit nfyb-1)
- nhr-171 (Nuclear receptor domain-containing protein)
- nhr-2 (Nuclear hormone receptor family member nhr-2)
- nhr-23 (Nuclear hormone receptor family member nhr-23)
- nhr-25 (Nuclear hormone receptor family member nhr-25)
- nhr-49 (NR LBD domain-containing protein;Nuclear hormone receptor family member nhr-49)
- nhr-57 (Nuclear hormone receptor family member nhr-57)
- nhr-67 (Nuclear hormone receptor family member nhr-67)
- nhr-68 (NR LBD domain-containing protein;Nuclear hormone receptor family member nhr-68)
- nhr-69 (Nuclear hormone receptor family member nhr-69)
- nhr-79 (Nuclear hormone receptor family member nhr-79;Nuclear receptor domain-containing protein)
- nob-1 (Homeobox protein nob-1)
- pal-1 (Homeobox protein pal-1)
- pax-3 (Paired box protein 3 homolog)
- pbrm-1 (Bromo domain-containing protein;HMG box domain-containing protein)
- pes-1 (Forkhead box protein pes-1)
- pgp-2 (ABC-type xenobiotic transporter)
- pgp-3 (Multidrug resistance protein pgp-3)
- pha-4 (Defective pharyngeal development protein 4)
- pros-1 (Homeobox protein prospero homolog 1)
- R144.3 (C2H2-type domain-containing protein)
- rbm-26 (C3H1-type domain-containing protein;RRM domain-containing protein)
- ref-1 (Regulator of fusion ref-1)
- ref-2 (Zinc finger transcription factor ref-2)
- saeg-2 (Suppressor of activated egl-4 protein 2)
- sdc-2 (Sex determination and dosage compensation protein sdc-2)
- sdz-28 (BTB domain-containing protein)
- sdz-38 (C2H2-type domain-containing protein)
- sea-1 (T-box transcription factor 18)
- skr-8 (Skp1-related protein)
- sma-9 (Transcription factor sma-9)
- sup-37 (C2H2-type domain-containing protein)
- swsn-7 (ARID domain-containing protein;SWI/SNF chromatin remodeling complex subunit swsn-7)
- T22C8.3 (C2H2-type domain-containing protein)
- tbx-11 (Putative T-box protein 11)
- tbx-35 (T-box transcription factor tbx-35)
- tbx-38 (T-box protein 38)
- tbx-8 (T-box transcription factor tbx-8)
- tbx-9 (T-box transcription factor tbx-9)
- tlp-1 (Zinc finger protein tlp-1)
- tps-2 (Alpha,alpha-trehalose-phosphate synthase;Trehalose-6-phosphate phosphatase C-terminal domain-containing protein)
- ttx-3 (LIM/homeobox protein ttx-3)
- unc-130 (Forkhead box protein unc-130)
- vab-7 (Homeobox protein vab-7)
- zip-8 (bZIP transcription factor 8)
- zip-9 (BZIP domain-containing protein)
- ZK185.1 (C2H2-type domain-containing protein;Coiled-coil domain-containing protein 52)
